Organism: Homo sapiens
Source: Harmonizome dataset GeneSigDB Published Gene Signatures
Set type: PubMedID
Association: gene-PubMedID associations by PubMedID of publication reporting gene signature
Measurement: association by data aggregation

Genes (11):
- NAP1L1 (nucleosome assembly protein 1 like 1)
- RAB11B (RAB11B, member RAS oncogene family)
- PITPNA (phosphatidylinositol transfer protein alpha)
- SLC6A8 (solute carrier family 6 member 8)
- CD81 (CD81 molecule)
- CCNB1 (cyclin B1)
- PYCR1 (pyrroline-5-carboxylate reductase 1)
- UBE2E1 (ubiquitin conjugating enzyme E2 E1)
- ACTB (actin beta)
- IL32 (interleukin 32)
- SDHA (succinate dehydrogenase complex flavoprotein subunit A)

Set: 19881313-Table1f
Study: PMID:19881313
Link: http://genesigdb.org/genesigdb/signaturedetail.jsp?signatureId=19881313-Table1f
